GO term: 2'-deoxyribonucleotide biosynthetic process
Species: Homo sapiens
Database: Gene Ontology annotations
Description: The chemical reactions and pathways resulting in the formation of a 2'-deoxyribonucleotide, a compound consisting of 2'-deoxyribonucleoside (a base linked to a 2'-deoxyribose sugar) esterified with a phosphate group at either the 3' or 5'-hydroxyl group of the sugar.
Identifier: GO:0009265
Synonyms: 2'-deoxyribonucleotide anabolism; 2'-deoxyribonucleotide biosynthesis; 2'-deoxyribonucleotide formation; 2'-deoxyribonucleotide synthesis
Parent terms: is a nucleotide biosynthetic process; is a 2'-deoxyribonucleotide metabolic process; is a deoxyribose phosphate biosynthetic process
Child terms with annotated genes: purine deoxyribonucleotide biosynthetic process (6); deoxyribonucleoside triphosphate biosynthetic process (5); pyrimidine deoxyribonucleotide biosynthetic process (12)
Aspect: biological process
Evidence codes: IDA direct assay; IEA electronic annotation

Genes annotated directly (3):
- RRM1 (ribonucleotide reductase catalytic subunit M1): involved in, IDA PMID:16376858; IEA
- RRM2 (ribonucleotide reductase regulatory subunit M2): involved in, IDA PMID:16376858; IEA
- RRM2B (ribonucleotide reductase regulatory TP53 inducible subunit M2B): involved in, IDA PMID:16376858; IEA

Complexes and other annotated entities (2):
- Ribonucleoside-diphosphate reductase RR1 complex, RRM2 variant: involved in, IDA PMID:16376858
- Ribonucleoside-diphosphate reductase RR1 complex, RRM2B variant: involved in, IDA PMID:16376858

Further genes annotated to more specific terms (16):
DCK, DUT, NME3, CMPK2, TK1, SHMT1, Q6ZN92, TYMS, DTYMK, AK5, CDADC1, ADK, DCTD, TK2, GUK1, DGUOK
